# spindle cell rhabdomyosarcoma

Organism: Rattus norvegicus
Source: Rat Genome Database disease ontology annotations
Evidence codes: ISO sequence orthology

A rhabdomyosarcoma that is characterized by the presence of whorls of spindle cells forming a storiform pattern. In children it usually arises in the paratesticular region. In adults it usually arises from the deep soft tissues in the head and neck.

Genes annotated directly (1):
- Myod1 (myogenic differentiation 1): ISO from ClinVar PMID:24272621

Identifier: DOID:3260
Synonyms: rhabdomyosarcoma, spindle cell/sclerosing type; sclerosing rhabdomyosarcoma; spindle cell/sclerosing rhabdomyosarcoma; Synonym Rhabdomyosarcoma, spindle cell/sclerosing type
Parent terms: is a rhabdomyosarcoma
